Relations of Homo sapiens LINC02694 in curated interaction databases, through Pathway Commons

LINC02694 interacts with BLK (BioGRID) [PMID 33961781]; CLPB (BioGRID) [PMID 33961781]; FAT3 (BioGRID) [PMID 33961781]; PSMG3 (BioGRID) [PMID 33961781]; USP34 (BioGRID) [PMID 33961781].